Organism: Mus musculus
Source: miEAA, GO Annotations indirect mature

microRNAs (10):
mmu-miR-362-3p mmu-miR-760-5p mmu-miR-339-5p mmu-miR-216b-5p mmu-miR-466i-3p mmu-miR-216a-5p mmu-miR-301b-3p mmu-miR-329-3p mmu-miR-223-3p mmu-miR-9-5p

microRNA set: neurotransmitter receptor activity involved in regulation of postsynaptic membrane potential (GO:0099529)
